abolished phosphoglycerate mutase activity
Schizosaccharomyces pombe, PomBase single-locus phenotype annotations

A molecular function phenotype in which phosphoglycerate mutase activity is absent.

Identifier: FYPO:0001832
Synonyms: phosphoglycerate mutase activity abolished
Parent terms: is a abolished catalytic activity; is a abnormal phosphoglycerate mutase activity

Genes whose perturbation gives this phenotype (1):
- gpm1 (phosphoglycerate mutase Gpm1): gpm1-E93D (amino_acid_mutation, Not assayed or wild type, Enzyme assay data) PMID:11106417; gpm1-H163Q (amino_acid_mutation, Not assayed or wild type, Enzyme assay data) PMID:8765231; gpm1-R14Q (amino_acid_mutation, Not assayed or wild type, Enzyme assay data) PMID:11106417; 1 more
